# transitional cell carcinoma

Organism: Homo sapiens
Source: Alliance of Genome Resources disease annotations
Evidence codes: IAGP association of genotype and phenotype; IDA direct assay; IEA electronic annotation; IEP expression pattern; IMP mutant phenotype

A carcinoma that derives from transitional epithelial cells.

Associated genes (85):
- ANGPT1 (angiopoietin 1): marker, IEP PMID:15517881
- ANGPT2 (angiopoietin 2): marker, IEP PMID:15705099
- ANXA1 (annexin A1): marker via orthology, IEA based on Anxa1 (Rno)
- APC (APC regulator of Wnt signaling pathway): implicated, IAGP PMID:21599969
- APOA1 (apolipoprotein A1): marker, IEP PMID:21496341 | marker via orthology, IEA based on Apoa1 (Rno)
- AREG (amphiregulin): marker, IEP PMID:16469638
- BCL2 (BCL2 apoptosis regulator): implicated, IMP PMID:18047955
- BCL2L1 (BCL2 like 1): implicated, IMP PMID:18047955
- BIRC5 (baculoviral IAP repeat containing 5): marker, IEP PMID:17559031; IEP PMID:17828507 | implicated, IMP PMID:18172282
- BRD4 (bromodomain containing 4): marker, IEP PMID:25120803
- BSG (basigin (Ok blood group)): marker, IEP PMID:17671123
- CA9 (carbonic anhydrase 9): marker, IEP PMID:15069539
- CASP3 (caspase 3): marker, IEP PMID:18172282
- CAV1 (caveolin 1): marker, IEP PMID:16328005
- CBX7 (chromobox 7): marker, IEP PMID:18984978
- CCND1 (cyclin D1): marker via orthology, IEA based on Ccnd1 (Rno) | marker, IEP PMID:16896691
- CCND2 (cyclin D2): implicated via orthology, IEA based on Ccnd2 (Rno) | implicated, IDA PMID:17017434
- CD44 (CD44 molecule (IN blood group)): implicated, IDA PMID:10022688
- CD82 (CD82 molecule): marker, IEP PMID:17393117
- CD9 (CD9 molecule): marker, IEP PMID:17393117
- CDK1 (cyclin dependent kinase 1): marker, IEP PMID:18245534
- CDK4 (cyclin dependent kinase 4): marker, IEP PMID:15161057
- CDKN1B (cyclin dependent kinase inhibitor 1B): marker, IEP PMID:10886076
- CDKN2A (cyclin dependent kinase inhibitor 2A): implicated, IDA PMID:16316628
- CDKN2B (cyclin dependent kinase inhibitor 2B): implicated, IAGP PMID:11720438 | marker, IEP PMID:11720438
- CTNNA1 (catenin alpha 1): marker, IEP PMID:16426728
- CTNNB1 (catenin beta 1): marker, IEP PMID:16426728; IEP PMID:17363521
- CTSB (cathepsin B): marker, IEP PMID:15183956
- CTSH (cathepsin H): marker, IEP PMID:15183956
- DAXX (death domain associated protein): marker, IEP PMID:23819605
- EGFR (epidermal growth factor receptor): marker, IEP PMID:3499520; IEP PMID:16469638
- ERBB2 (erb-b2 receptor tyrosine kinase 2): marker, IEP PMID:17987577; IEP PMID:14614020
- ERBB3 (erb-b2 receptor tyrosine kinase 3): marker, IEP PMID:16469638; IEP PMID:14614020
- ERBB4 (erb-b2 receptor tyrosine kinase 4): marker, IEP PMID:16469638; IEP PMID:14614020
- FAS (Fas cell surface death receptor): marker, IEP PMID:16541433; IEP PMID:16091761; IEP PMID:12470426
- FASLG (Fas ligand): marker, IEP PMID:12470426; IEP PMID:12651606
- FGF1 (fibroblast growth factor 1): marker, IEP PMID:7690426
- FGF2 (fibroblast growth factor 2): marker, IEP PMID:7549793
- FGFR2 (fibroblast growth factor receptor 2): marker, IEP PMID:9018118
- FGFR3 (fibroblast growth factor receptor 3): implicated, IAGP PMID:11314002
- GSTM1 (glutathione S-transferase mu 1): implicated, IAGP PMID:18199464 | marker, IEP PMID:9111645
- GSTT1 (glutathione S-transferase theta 1): marker, IEP PMID:9111645
- H19 (H19 imprinted maternally expressed transcript): marker via orthology, IEA based on H19 (Rno)
- HRAS (HRas proto-oncogene, GTPase): implicated, IAGP PMID:19303097
- IGFBP3 (insulin like growth factor binding protein 3): implicated, IDA PMID:17541304
- KDR (kinase insert domain receptor): marker, IEP PMID:16515971; IEP PMID:18645275
- KISS1 (KiSS-1 metastasis suppressor): marker, IEP PMID:17164231
- KISS1R (KISS1 receptor): marker, IEP PMID:17164231
- KRAS (KRas proto-oncogene, GTPase): marker, IEP PMID:19303097
- MMP14 (matrix metallopeptidase 14): marker, IEP PMID:9751409
- MMP15 (matrix metallopeptidase 15): marker, IEP PMID:9751409
- MMP2 (matrix metallopeptidase 2): marker, IEP PMID:16901349
- MSH2 (mutS homolog 2): implicated, IAGP PMID:22883484
- MTHFR (methylenetetrahydrofolate reductase): implicated, IAGP PMID:21046286
- NAT2 (N-acetyltransferase 2): implicated, IAGP PMID:12402313
- NRAS (NRAS proto-oncogene, GTPase): marker, IEP PMID:19303097
- OGG1 (8-oxoguanine DNA glycosylase): implicated, IAGP PMID:22110223
- PAK1 (p21 (RAC1) activated kinase 1): marker, IEP PMID:18167251
- PHB1 (prohibitin 1): marker, IEP PMID:17465217
- PLA2G4A (phospholipase A2 group IVA): marker via orthology, IEA based on Pla2g4a (Rno)
- PLAU (plasminogen activator, urokinase): marker, IEP PMID:15191676
- POU5F1 (POU class 5 homeobox 1): marker, IEP PMID:17205510
- PTGES (prostaglandin E synthase): marker, IEP PMID:14499677 | marker via orthology, IEA based on Ptges (Rno)
- PTGS2 (prostaglandin-endoperoxide synthase 2): marker, IEP PMID:18449376
- RAD50 (RAD50 double strand break repair protein): implicated, IAGP PMID:16288216
- RASSF1 (Ras association domain family member 1): implicated, IDA PMID:18480993
- REL (REL proto-oncogene, NF-kB subunit): marker, IEP PMID:12452071
- RELB (RELB proto-oncogene, NF-kB subunit): marker, IEP PMID:12452071
- SFN (stratifin): implicated, IDA PMID:16964403
- SKP2 (S-phase kinase associated protein 2): marker, IEP PMID:15351619
- SMAD4 (SMAD family member 4): marker, IEP PMID:16859125
- SOX2 (SRY-box transcription factor 2): marker, IEP PMID:22899292
- SPINK1 (serine peptidase inhibitor Kazal type 1): marker, IEP PMID:15963628
- TERC (telomerase RNA component): marker, IEP PMID:10570439
- TERT (telomerase reverse transcriptase): marker, IEP PMID:17961306
- TFF1 (trefoil factor 1): marker, IEP PMID:7965392
- TFRC (transferrin receptor): marker, IEP PMID:9373912
- TIMP1 (TIMP metallopeptidase inhibitor 1): marker, IEP PMID:16901349
- TIMP2 (TIMP metallopeptidase inhibitor 2): marker, IEP PMID:16901349
- TP53 (tumor protein p53): marker, IEP PMID:18270948
- TP63 (tumor protein p63): implicated, IMP PMID:18955789
- TP73 (tumor protein p73): marker, IEP PMID:15492852
- TYMP (thymidine phosphorylase): implicated, IMP PMID:15841086
- XPO5 (exportin 5): marker, IEP PMID:22766726
- XRCC1 (X-ray repair cross complementing 1): implicated, IAGP PMID:18199464

Further genes annotated to more specific terms (4):
- SF3B1 (splicing factor 3b subunit 1)
- KDM6A (lysine demethylase 6A)
- CA2 (carbonic anhydrase 2)
- ACTL7A (actin like 7A)

Identifier: DOID:2671
Synonyms: TCC; transitional carcinoma; transitional cell carcinomas; transitional cell tumor; urothelial carcinoma; urothelial cell carcinoma
Parent terms: is a carcinoma; is a Urologic Neoplasms
Child terms with annotated genes: bladder urothelial carcinoma (5)
